# regulation of homophilic cell adhesion

Organism: Mus musculus
Source: Gene Ontology annotations
Aspect: biological process
Evidence codes: IDA direct assay; ISO sequence orthology; ISS sequence or structural similarity

Any process that modulates the frequency, rate or extent of homophilic cell adhesion.

Genes annotated directly (3):
- Ceacam1 (CEA cell adhesion molecule 1): involved in, ISS; ISO
- Ceacam2 (CEA cell adhesion molecule 2): involved in, ISO
- Tenm3 (teneurin transmembrane protein 3): involved in, IDA PMID:29414938

Shown not to apply (1):
- Tenm3 : involved in, IDA PMID:29414938

Further genes annotated to more specific terms (1):
- Ptpn23 (protein tyrosine phosphatase, non-receptor type 23)

Identifier: GO:1903385
Parent terms: is a regulation of cell-cell adhesion
Regulates: regulates homophilic cell-cell adhesion
Child terms with annotated genes: positive regulation of homophilic cell adhesion (3)
